Transcription factor: SP4 (Sp4 transcription factor)
Species: Homo sapiens
Database: ChEA3 tissue library, all tissues
Content: genes co-expressed with the factor in samples of this tissue

Co-expressed genes (300):
EIF4E, SNX18P1Y, SPAST, AEBP2, TRA2A, LCLAT1, CXADR, C18orf32, C17orf75, RP11-217O12.1, DPYSL2, RGPD5, TLK1, ZNF714, ZNG1E, PPA2, SRP9, PTBP2, ZNF195, HACE1, RIC3, ZNF675, AC016712.1, NCMAP, PHB1P19,
SLC37A3, GUCY1B1, CDH9, APELA, MLLT11, EGR4, SEPTIN7, ENAM, ZNF273, NAP1L3, TCAIM, ZNF626, CTC-281F24.3, ZNF649, BEX2, RP11-460G11.2, STYX, ZNF430, SAR1B, CCDC90B, ZNF599, DCUN1D1, RP11-465B22.3, RP4-809F4.1, TDP1,
ZNF33A, RNFT1P3, USP3, NANOG, TMEM33, ZC2HC1A, ASZ1, MRPL42, CADPS, RLN1, MPHOSPH9, YWHAQP5, H3-3B, C6orf62, RP11-307A17.2, BNIP3P37, RO60, TTC32, LRRTM4, B3GALNT1, ZNF708, CSRNP3, RAB18, PRXL2C, ANP32E,
KLHL7, DNAJC19P5, EIF4EP2, RP11-586D19.1, ANKRD36, VMA21, TRIM59, ZNF43, PAN3, THAP5, MTF2, GDAP1, ZNF418, ZNF253, PYM1, PPIP5K2, CNOT7, XXBAC-B562F10.11, STRC, GABPB1, UBE2D3, SUMO1, PIGP, SLC39A10, HMGB1,
JAKMIP2, KPNA4, ZNF121, GPRASP3, RP11-456J20.1, MOB4, ZNF223, TSPYL1, GPBP1, HNRNPH1, BRD3, RPL3P2, HNRNPDL, ZNF382, COX18, ZNF442, SLC35A5, ZNG1B, PDHB, FNBP1L, ZNF814, PDS5B, RP11-100G15.7, ARID1B, RP11-820K3.3,
DNAJA2, ZNF85, DCUN1D4, WDR48, MARCHF6, PAIP2, ZNF254, FAM117B, ELOVL6, WNK3, CEACAM22P, CBX5, CREB1, LSM12, NREP, ZNF568, HAUS3, ZNF99, SKIL, SLC30A2, STMP1, PPP1CB, MDM4, ZNF587, ZNF713,
ATL1, CAPZA1, CNR2, ZBTB25, LDHAL6CP, ZNF527, ZNF667, RCHY1, ZC3H11A, DCX, AASS, RUFY2, PEX3, SUGT1, USHBP1, ZCCHC7, SRSF3, NR6A1, OSBPL9P4, MED12L, EIF4A1P4, ZNF567, EIF4A1P10, NAA15, CATSPERB,
RRN3P1, SRSF6, ZNF721, SOX4, SKA2, DUSP19, EPM2AIP1, PCDHA9, ETNK1, ZBTB8B, TERF1, CNOT9, STMN1, RBM26, CENPCP1, METTL6, FGF13, CALM2, EEF1A1P30, GAN, RGPD6, DNMT3A, MYADML, ZNF674, SSBP2,
TSN, ZNHIT3, RP5-859M6.1, ACOXL, DDX5, CA5B, AP4S1, NHSL1, ZNF724, RP4-765C7.2, TMEM68, DDHD1, P2RX5-TAX1BP3, NOVA1, PKD1L2, SET, ZDHHC17, HCAR1, LSM3P5, RBBP5, TCP10L2, IRGQ, DAAM1, RP3-412A9.15, ANKRD10,
FGF12, ZNF93, SLX4IP, BLTP3B, CBR4, DCP2, C18orf54, AC005176.2, MORF4L1, ZNF738, PIAS2, AQR, MAPK10, SNRPN, ZNF658, ASPA, CD200, SLC9A7P1, MAGI2, C1orf56, FRMPD4, RP11-15G8.1, GLMN, IMMP1L, GPR82,
AC000367.1, MPLKIP, SCAI, F2RL3, PGAP1, LUZP2, ZBED5, ABI1, BORCS7-ASMT, STOML1, CCNT2, NUP43, RP11-64K7.1, THUMPD1, GNG2, DDX25, UBE2V2, OR4A14P, ELP4, SENP5, CADM1, TMEM14A, RABGAP1L, RP11-453N18.1, ARL17B,
ENY2, CEP41, CCDC82, LHFPL5, ZCWPW2, RBBP4P1, CRYZL1, RPL12P38, RP5-961K14.2, BAG4, TMEM167A, AC156455.2, BBIP1, TCF23, NUGGC, MED28, CDH8, PAK3, TMEM213, VBP1, FLVCR1, SUMO2P7, CTD-2521M24.4, BCS1L, USP44
